YY1AP1
Homo sapiens, miEAA, NPInter mature

microRNAs (27):
hsa-miR-2110, hsa-miR-337-3p, hsa-miR-223-3p, hsa-miR-28-3p, hsa-miR-218-1-3p, hsa-miR-616-3p, hsa-miR-409-3p, hsa-miR-1225-3p, hsa-miR-431-3p, hsa-miR-511-5p, hsa-miR-24-2-5p, hsa-miR-526b-3p, hsa-miR-1183, hsa-miR-3139, hsa-miR-657, hsa-miR-892b, hsa-miR-618, hsa-miR-194-3p, hsa-miR-101-3p, hsa-miR-377-3p, hsa-miR-645, hsa-miR-1206, hsa-miR-4300, hsa-miR-219a-1-3p, hsa-miR-920,
hsa-miR-3142, hsa-miR-708-3p
